Disease: cerebral creatine deficiency syndrome 1
Species: Mus musculus
Database: Rat Genome Database disease ontology annotations
Description: A cerebral creatine deficiency syndrome that is characterized by mental retardation, severe speech delay, behavioral abnormalities and seizures, has material basis in mutation in the SLC6A8 gene on chromosome Xq28.
Identifier: DOID:0050800
Synonyms: CCDS1; creatine deficiency syndrome 1; creatine deficiency, X-linked; creatine transporter defect; creatine transporter deficiency; SLC6A8-related creatine transporter deficiency
Parent terms: is a cerebral creatine deficiency syndrome; is a Metabolic Brain Diseases, Inborn; is a X-Linked Intellectual Developmental Disorders
Evidence codes: IAGP association of genotype and phenotype; ISO sequence orthology

Genes annotated directly (4):
- Slc6a8 (solute carrier family 6 (neurotransmitter transporter, creatine), member 8): IAGP from MouseDO; ISO from OMIM; ISO from CTD PMID:11326334; 1 more
- Syne1 (spectrin repeat containing, nuclear envelope 1): ISO from ClinVar PMID:26467025
- Trpv4 (transient receptor potential cation channel, subfamily V, member 4): ISO from ClinVar PMID:25741868
- Zfp92 (zinc finger protein 92): ISO from ClinVar PMID:10480214
